H4/H2A histone acetyltransferase complex
Homo sapiens, Gene Ontology annotations

A multisubunit complex that catalyzes the acetylation of histones H4 and H2A.

Identifier: GO:0043189
Synonyms: H4/H2A HAT complex
Parent terms: is a H4 histone acetyltransferase complex
Child terms with annotated genes: NuA4 histone acetyltransferase complex (31)
Aspect: cellular component
Evidence codes: IEA electronic annotation

Genes annotated directly (1):
- MRGBP (MRG domain binding protein): part of, IEA

Further genes annotated to more specific terms (30):
ACTB, ACTBL2, ACTG1, ACTL6A, ACTL6B, ACTL8, BRD8, DMAP1, EP400, EP400P1, EPC1, EPC2, ING3, KAT5, KAT8, MBTD1, MEAF6, MORF4L1, MORF4L2, POTEE, POTEF, POTEI, POTEJ, POTEKP, RUVBL1,
RUVBL2, TRRAP, VPS72, YEATS2, YEATS4
